# Familial Mediterranean Fever, Autosomal Dominant

Organism: Homo sapiens
Source: Rat Genome Database disease ontology annotations
Evidence codes: IAGP association of genotype and phenotype

Genes annotated directly (2):
- MEFV (MEFV innate immunity regulator, pyrin): IAGP from OMIM; IAGP from ClinVar PMID:10090880; IAGP from ClinVar PMID:10364520; 16 more
- LOC126862264: IAGP from ClinVar PMID:10024914

Identifier: DOID:9007619
Synonyms: Familial Mediterranean fever, AD; FMF, AUTOSOMAL DOMINANT
Parent terms: is a familial Mediterranean fever
